NagC iModulon
Escherichia coli K-12 MG1655, iModulonDB, dataset precise815

Regulator: NagC
Category: Carbon Metabolism
Overlap with the known regulon: precision 75%, recall 60%
Method: independent component analysis of an RNA expression compendium
Expression variance explained: 0.15%

Member genes:
- nagC (b0676): DNA-binding transcriptional dual regulator NagC [Transcription]
- nagA (b0677): N-acetylglucosamine-6-phosphate deacetylase [Carbohydrate transport and metabolism]
- nagB (b0678): glucosamine-6-phosphate deaminase [Nucleotide transport and metabolism]
- nagE (b0679): N-acetylglucosamine specific PTS enzyme IIABC component [Carbohydrate transport and metabolism]
- chiP (b0681): chitobiose outer membrane channel [Cell wall/membrane/envelope biogenesis]
- ydeM (b1497): putative anaerobic sulfatase maturation enzyme YdeM [Energy production and conversion]
- ydeN (b1498): putative sulfatase [Inorganic ion transport and metabolism]
- dtpA (b1634): dipeptide/tripeptide:H(+) symporter DtpA [Intracellular trafficking, secretion, and vesicular transport]
- chbF (b1734): monoacetylchitobiose-6-phosphate hydrolase [Carbohydrate transport and metabolism]
- chbA (b1736): N,N'-diacetylchitobiose-specific PTS enzyme IIA component [Carbohydrate transport and metabolism]
- chbC (b1737): N,N'-diacetylchitobiose-specific PTS enzyme IIC component [Carbohydrate transport and metabolism]
- chbB (b1738): N,N'-diacetylchitobiose-specific PTS enzyme IIB component [Carbohydrate transport and metabolism]
- tyrP (b1907): tyrosine:H(+) symporter [Amino acid transport and metabolism]
- galP (b2943): galactose:H(+) symporter [Amino acid transport and metabolism]
- glmS (b3729): L-glutamine--D-fructose-6-phosphate aminotransferase [Cell wall/membrane/envelope biogenesis]
- glmU (b3730): fused N-acetylglucosamine-1-phosphate uridyltransferase and glucosamine-1-phosphate acetyltransferase [Cell wall/membrane/envelope biogenesis]
